Organism: Homo sapiens
Source: TFLink, small-scale evidence

Targets (3):
- CDKN1A (cyclin dependent kinase inhibitor 1A): chromatin immunoprecipitation assay, inferred by curator [ReMap, TRRUST]; PMID 29126285, 29087512, 21900401
- IGH (immunoglobulin heavy locus): inferred by curator [TRRUST]; PMID 29087512, 18981111
- SMAD3 (SMAD family member 3): chromatin immunoprecipitation assay, inferred by curator [ReMap, TRRUST]; PMID 29126285, 29087512, 21900401

Transcription factor: ARID1A (AT-rich interaction domain 1A)
